GO term: molybdopterin molybdotransferase activity
Species: Danio rerio
Database: Gene Ontology annotations
Description: Catalysis of the reaction adenylyl-molybdopterin + molybdate = molybdenum cofactor + AMP.
Identifier: GO:0061599
Parent terms: is a transferase activity
Aspect: molecular function
Evidence codes: IBA biological aspect of ancestor; IEA electronic annotation

Genes annotated directly (2):
- gphnb (gephyrin b): enables, IEA; IBA
- gphna (gephyrin a): enables, IEA; IBA
